Gene list: GOMF_CARBON_CARBON_LYASE_ACTIVITY
Species: Mus musculus
Database: MSigDB 2026.2.Mm, GO molecular function
Description: carbon-carbon lyase activity
Exact source: GO:0016830

Members (51):
- 4931406C07Rik
- Acmsd (amino carboxymuconate semialdehyde decarboxylase)
- Acod1 (aconitate decarboxylase 1)
- Aldoa (aldolase A, fructose-bisphosphate)
- Aldoart2 (aldolase 1 A, retrogene 2)
- Aldob (aldolase B, fructose-bisphosphate)
- Aldoc (aldolase C, fructose-bisphosphate)
- Amd1 (S-adenosylmethionine decarboxylase 1)
- Amd2 (S-adenosylmethionine decarboxylase 2)
- Armt1
- Azin1 (antizyme inhibitor 1)
- Clybl (citrate lyase beta like)
- Coq4 (coenzyme Q4)
- Csad (cysteine sulfinic acid decarboxylase)
- Ddc (dopa decarboxylase)
- Ddt (D-dopachrome tautomerase)
- Dera (deoxyribose-phosphate aldolase)
- Echdc1 (enoyl Coenzyme A hydratase domain containing 1)
- Fahd1 (fumarylacetoacetate hydrolase domain containing 1)
- Gad1 (glutamate decarboxylase 1)
- Gad2 (glutamic acid decarboxylase 2)
- Gadl1 (glutamate decarboxylase-like 1)
- Ggcx (gamma-glutamyl carboxylase)
- Got1 (glutamic-oxaloacetic transaminase 1, soluble)
- Hacl1 (2-hydroxyacyl-CoA lyase 1)
- Hdc (histidine decarboxylase)
- Hmgcl (3-hydroxy-3-methylglutaryl-Coenzyme A lyase)
- Hmgcll1 (3-hydroxymethyl-3-methylglutaryl-Coenzyme A lyase-like 1)
- Hoga1 (4-hydroxy-2-oxoglutarate aldolase 1)
- Me1 (malic enzyme 1, NADP(+)-dependent, cytosolic)
- Me2 (malic enzyme 2, NAD(+)-dependent, mitochondrial)
- Me3 (malic enzyme 3, NADP(+)-dependent, mitochondrial)
- Mlycd (malonyl-CoA decarboxylase)
- Mocs1 (molybdenum cofactor synthesis 1)
- Mvd (mevalonate (diphospho) decarboxylase)
- Npl (N-acetylneuraminate pyruvate lyase)
- Odc1 (ornithine decarboxylase, structural 1)
- Paics (phosphoribosylaminoimidazole carboxylase, phosphoribosylaminoribosylaminoimidazole, succinocarboxamide synthetase)
- Pck1 (phosphoenolpyruvate carboxykinase 1, cytosolic)
- Pck2 (phosphoenolpyruvate carboxykinase 2 (mitochondrial))
- Pdxdc1 (pyridoxal-dependent decarboxylase domain containing 1)
- Pisd (phosphatidylserine decarboxylase)
- Ppcdc (phosphopantothenoylcysteine decarboxylase)
- Sgpl1 (sphingosine phosphate lyase 1)
- Shmt1 (serine hydroxymethyltransferase 1 (soluble))
- Shmt2 (serine hydroxymethyltransferase 2 (mitochondrial))
- Tyw1 (tRNA-yW synthesizing protein 1 homolog (S. cerevisiae))
- Umps (uridine monophosphate synthetase)
- Urad (ureidoimidazoline (2-oxo-4-hydroxy-4-carboxy-5) decarboxylase)
- Urod (uroporphyrinogen decarboxylase)
- Uxs1 (UDP-glucuronate decarboxylase 1)
